# tricarboxylic acid transmembrane transporter activity

Organism: Sus scrofa
Source: Gene Ontology annotations
Aspect: molecular function
Evidence codes: IEA electronic annotation

Enables the transfer of tricarboxylic acids from one side of a membrane to the other. Tricarboxylic acid are organic acids with three COOH groups.

Genes annotated directly (1):
- SLC13A5 (solute carrier family 13 member 5): enables, IEA

Further genes annotated to more specific terms (3):
SLC13A2, SLC35G1, SLC25A1

Identifier: GO:0015142
Parent terms: is a carboxylic acid transmembrane transporter activity
Child terms with annotated genes: tricarboxylate secondary active transmembrane transporter activity (1); citrate transmembrane transporter activity (4)
